GUU codon-amino acid adaptor activity
Candida parapsilosis CDC317, Gene Ontology annotations

A triplet codon-amino acid adaptor activity that recognizes a GUU codon.

Identifier: GO:0033449
Synonyms: GTT codon-amino acid adaptor activity
Parent terms: is a triplet codon-amino acid adaptor activity
Aspect: molecular function
Evidence codes: ISM sequence model

Genes annotated directly (4):
- tV(AAC)2: enables, ISM PMID:9023104
- tV(AAC)3: enables, ISM PMID:9023104
- tV(AAC)4: enables, ISM PMID:9023104
- tV(AAC)1: enables, ISM PMID:9023104
